Compound: CANTHARIDIC_ACID
Species: Homo sapiens
Database: Probes & Drugs

Targets (7):
- NPSR1 (neuropeptide S receptor 1): biochemical pActivity 5.0
- GMNN (geminin DNA replication inhibitor): biochemical pActivity 5.65
- LMNA (lamin A/C): biochemical pActivity 5.25
- BLM (BLM RecQ like helicase): biochemical pActivity 4.2
- MAPK1 (mitogen-activated protein kinase 1): biochemical pActivity 4.4
- PMP22 (peripheral myelin protein 22): biochemical pActivity 4.77
- MTOR (mechanistic target of rapamycin kinase): cellular pActivity 4.8
